# GOMF_ATP_DEPENDENT_ACTIVITY_ACTING_ON_DNA

Organism: Mus musculus
Source: MSigDB 2026.2.Mm, GO molecular function

ATP-dependent activity, acting on DNA

Members (127):
Smarcd2, Helq, Rfc5, Hltf, Smarca2, Recql5, Ascc3, Smarcc2, Msh3, Mlh1, Atrx, Mlh3, Smarca5, Rfc3, Chd8, Trp53, Ercc2, Chtf18, Mcm3, Rad50, Pif1, Rad54l, Chd2, Mcm8, Rad51,
Upf1, Mcm9, G3bp1, Chd6, Nav2, Msh2, Smarca4, Smarcd3, Arid1a, Xrcc3, Rbbp4, Smarcal1, Ddx1, Chd3, Ttf2, Brip1, Dhx9, Ighmbp2, Mcm6, Dhx36, Xrcc6, Top2a, Smarce1, Twnk, Ddx3x,
Rfc2, Fbh1, Ercc6, Chtf8, Hfm1, Hells, Wrnip1, Helb, Chd7, Rad51b, Pms2, Msh6, Pms1, Rtel1, Smarca1, Msh5, Rad54b, Dhx30, Cecr2, Top2b, Setx, Chd1, Mcm7, Npm2, Chd5,
Daxx, Chd4, Rsf1, Polq, Mcm5, Xrcc5, Srcap, Arid2, Msh4, Rfc1, Smarcad1, Atad5, Dna2, Chd1l, Recql4, Blm, Ercc3, Rad51d, Zranb3, Rad51c, Dmc1, Zgrf1, Ercc6l, Smarcb1, Myd88,
Mcm4, Wrn, Xrcc2, Anxa1, Ddx11, Ruvbl2, Fancm, Smarcc1, Recql, Rad17, Morc2b, Btaf1, Chrna4, Rfc4, Wapl, Ruvbl1, Bptf, Ino80, Smarcd1, Cdk7, Mcm2, Mre11a, Morc2a, Dscc1, Supv3l1,
Spo11, Rad54l2

Exact source: GO:0008094
